regulation of reactive oxygen species biosynthetic process
Mus musculus, Gene Ontology annotations

Any process that modulates the frequency, rate or extent of reactive oxygen species biosynthetic process.

Identifier: GO:1903426
Synonyms: regulation of reactive oxygen species anabolism; regulation of reactive oxygen species biosynthesis; regulation of reactive oxygen species formation; regulation of reactive oxygen species synthesis
Parent terms: is a regulation of biosynthetic process; is a regulation of reactive oxygen species metabolic process
Regulates: regulates reactive oxygen species biosynthetic process
Child terms with annotated genes: regulation of hydrogen peroxide biosynthetic process (10); negative regulation of reactive oxygen species biosynthetic process (25); positive regulation of reactive oxygen species biosynthetic process (25)
Aspect: biological process
Evidence codes: IBA biological aspect of ancestor; IDA direct assay; IEA electronic annotation; IMP mutant phenotype; ISO sequence orthology; ISS sequence or structural similarity

Genes annotated directly (9):
- Ccn6 (cellular communication network factor 6): involved in, ISS; IEA; ISO
- Ucp1 (uncoupling protein 1 (mitochondrial, proton carrier)): involved in, IMP PMID:20416274
- Sphk2 (sphingosine kinase 2): involved in, IMP PMID:25637806
- Slc25a33 (solute carrier family 25, member 33): involved in, ISS; IEA; ISO
- Alox5 (arachidonate 5-lipoxygenase): involved in, ISS; IEA; ISO
- Pikfyve (phosphoinositide kinase, FYVE type zinc finger containing): involved in, IDA PMID:28779020; IBA; IEA; ISO
- Ncf2 (neutrophil cytosolic factor 2): involved in, ISO
- Hvcn1 (hydrogen voltage-gated channel 1): involved in, IMP PMID:24415791; IEA; ISO
- Arg2 (arginase type II): involved in, IMP PMID:27214549

Further genes annotated to more specific terms (47):
- Abcb7 (ATP-binding cassette, sub-family B member 7)
- Abcd1 (ATP-binding cassette, sub-family D member 1)
- Abcd2 (ATP-binding cassette, sub-family D member 2)
- Adcy10 (adenylate cyclase 10)
- Adgrb1 (adhesion G protein-coupled receptor B1)
- Alox12 (arachidonate 12-lipoxygenase)
- Ca3 (carbonic anhydrase 3)
- Cd36 (CD36 molecule)
- Cflar (CASP8 and FADD-like apoptosis regulator)
- Clcn3 (chloride channel, voltage-sensitive 3)
- Coxfa4l2 (cytochrome c oxidase associated subunit FA4L2)
- Ctns (cystinosis, nephropathic)
- Cyba (cytochrome b-245, alpha polypeptide)
- Duoxa1 (dual oxidase maturation factor 1)
- Duoxa2 (dual oxidase maturation factor 2)
- Fas (Fas cell surface death receptor)
- Foxo3 (forkhead box O3)
- Fyn (Fyn proto-oncogene, Src family tyrosine kinase)
- Grin1 (glutamate receptor, ionotropic, NMDA1 (zeta 1))
- Hbp1 (high mobility group box transcription factor 1)
- Hdac4 (histone deacetylase 4)
- Hif1a (hypoxia inducible factor 1, alpha subunit)
- Hspd1 (heat shock protein 1 (chaperonin))
- Il4 (interleukin 4)
- Ins1 (insulin I)
- Ins2 (insulin II)
- Lcn2 (lipocalin 2)
- Mfn2 (mitofusin 2)
- Mpv17l (Mpv17 transgene, kidney disease mutant-like)
- Ndufc2 (NADH:ubiquinone oxidoreductase subunit C2)
- Nox4 (NADPH oxidase 4)
- Ogt (O-linked N-acetylglucosamine (GlcNAc) transferase (UDP-N-acetylglucosamine:polypeptide-N-acetylglucosaminyl transferase))
- Park7 (Parkinson disease (autosomal recessive, early onset) 7)
- Plcg2 (phospholipase C, gamma 2)
- Ppara (peroxisome proliferator activated receptor alpha)
- Prkn (parkin RBR E3 ubiquitin protein ligase)
- Ptgr1 (prostaglandin reductase 1)
- Rab27a (RAB27A, member RAS oncogene family)
- Rhoa (ras homolog family member A)
- Sirt1 (sirtuin 1)
- Slc5a3 (solute carrier family 5 (inositol transporters), member 3)
- Smarca4 (SWI/SNF related, matrix associated, actin dependent regulator of chromatin, subfamily a, member 4)
- Sod2 (superoxide dismutase 2, mitochondrial)
- Stat3 (signal transducer and activator of transcription 3)
- Tlr4 (toll-like receptor 4)
- Tlr6 (toll-like receptor 6)
- Zfp13 (zinc finger protein 13)
